# Alkuraya-Kucinskas syndrome

Organism: Homo sapiens
Source: Alliance of Genome Resources disease annotations
Evidence codes: IAGP association of genotype and phenotype; IEA electronic annotation

A syndrome characterized by arthrogryposis, cerebral parenchymal underdevelopment, clubfoot, and global developmental delay with severe cases being incompatible with life that has material basis in homozygous or compound heterozygous mutation in the KIAA1109 gene on chromosome 4q27.

Associated genes (1):
- BLTP1 (bridge-like lipid transfer protein family member 1): implicated via orthology, IEA based on bltp1 (Dre) | implicated, IAGP

Identifier: DOID:0111555
Synonyms: ALKKUCS
Parent terms: is a autosomal recessive disease; is a syndrome; is a Neurodevelopmental Disorders
